Relations of Homo sapiens CT47A1 in curated interaction databases, through Pathway Commons

CT47A1 interacts with CSAG2 (IntAct) [PMID 32761762]; CSAG3 (IntAct) [PMID 32761762].